# Rhinovirus B48 1D (VP1)

Organism: Homo sapiens
Source: Enrichr library Virus-Host PPI P-HIPSTer 2020
Set type: human proteins that interact, or are predicted to interact, with a virus or viral protein
Resource: http://phipster.org/

Genes (35):
CD101, VSTM2B, SRPK2, ICAM1, CD8B, ICOS, LILRB1, EZR, FN1, CD8A, CD4, SUMO1, STAT1, SRC, PFAS, VCAM1, FMNL1, GRB2, CSNK2A1, NPM1, SCN2B, HAPLN1, ARHGEF4, EP300, DIAPH1,
BAG3, LILRB2, STAT3, BRCA1, FASLG, ELAVL1, ATM, KIR3DS1, VARS1, B2M
